P450-dependent ergosterol synthesis (PDE synth)
Therapeutic Target Database, discontinued target



Drugs by highest clinical status
Discontinued in Phase 2: Saperconazole (modulator)
